Compound: ML086 Analog
Species: Homo sapiens
Database: Probes & Drugs

Targets (4):
- APOBEC3G (apolipoprotein B mRNA editing enzyme catalytic subunit 3G): biochemical pActivity 4.87
- G6PD (glucose-6-phosphate dehydrogenase): biochemical pActivity 4.95
- MPI (mannose phosphate isomerase): biochemical pActivity 5.72
- PMM2 (phosphomannomutase 2): biochemical pActivity 4.5
